Organism: Homo sapiens
Source: Harmonizome dataset NURSA Protein Complexes
Set type: protein complex
Association: protein-protein complex associations by identification of protein in complex recovered using IP-MS
Measurement: protein complex by immuno-precipitation followed by mass spectrometry

Genes (39):
KPNA5 LMNA RBBP7 UBQLN1 RPLP0 TUBA3E ACTG2 EEF1A1 FLNA TUBB4B HSP90AB1 HSPA6 HSPA1B CCAR2 H2AC7 CCP110 B3GLCT KPNA2 TUBB6 DCD NUP153 SPACA7 KIF13A KPNA6 TUBB
HSP90AA1 TUBA1C KLHL7 DLST KPNB1 HSPA8 EEF1A2 HECTD1 TOP2A NUP50 RPL11 KPNA1 HSPA5 TUBB2A

Set: BL6804 (NUP50)
